Phenotype: abnormal mesangial matrix morphology
Species: Mus musculus
Database: Mouse Genome Informatics, Mammalian Phenotype annotations of single-gene genotypes
Description: any structural anomaly of the extracellular matrix secreted by intraglomerular mesangial cells
Identifier: MP:0011338
Synonyms: abnormal extracellular mesangial matrix morphology; mesangial extracellular matrix morphology
Parent terms: is a abnormal glomerular mesangium morphology
Child terms with annotated genes: expanded mesangial matrix (45)

Genes whose perturbation gives this phenotype (7):
- Ager (advanced glycosylation end product-specific receptor): Ager<tm1.1Arnd>/Ager<tm1.1Arnd> PMID:12651605
- Clu (clusterin): Clu<tm1Jakh>/Clu<tm1Jakh> PMID:11865066
- Col18a1 (collagen, type XVIII, alpha 1): Col18a1<tm1Hms>/Col18a1<tm1Hms> PMID:15254016
- Mir192 (microRNA 192): Mir192<tm1.1Rnat>/Mir192<tm1.1Rnat> PMID:23649518
- Ncf2 (neutrophil cytosolic factor 2): Ncf2<tm1b(EUCOMM)Wtsi>/Ncf2<tm1b(EUCOMM)Wtsi> PMID:28471497
- Pja2 (praja ring finger ubiquitin ligase 2): Pja2<tm1.2Afel>/Pja2<tm1.2Afel> PMID:38379085
- Smad3 (SMAD family member 3): Smad3<tm1Sche>/Smad3<tm1Sche> PMID:17804483

Further genes annotated to more specific terms (43):
- a (nonagouti)
- Adar (adenosine deaminase, RNA-specific)
- Agt (angiotensinogen)
- Apoe (apolipoprotein E)
- B4galt1 (UDP-Gal:betaGlcNAc beta 1,4- galactosyltransferase, polypeptide 1)
- Bcl2 (B cell leukemia/lymphoma 2)
- Bcl2l11 (BCL2 like 11)
- Bsg (basigin)
- Cd151 (CD151 antigen)
- Cd2ap (CD2-associated protein)
- Cebpb (CCAAT/enhancer binding protein beta)
- Cfh (complement component factor h)
- Cfi (complement component factor i)
- Col4a3 (collagen, type IV, alpha 3)
- Col4a4 (collagen, type IV, alpha 4)
- Col4a5 (collagen, type IV, alpha 5)
- Esr1 (estrogen receptor 1 (alpha))
- Fas (Fas cell surface death receptor)
- Gne (glucosamine (UDP-N-acetyl)-2-epimerase/N-acetylmannosamine kinase)
- Gprc5a (G protein-coupled receptor, family C, group 5, member A)
- Hprt1 (hypoxanthine phosphoribosyltransferase 1)
- Ins2 (insulin II)
- Itga1 (integrin alpha 1)
- Kirrel1 (kirre like nephrin family adhesion molecule 1)
- Lcat (lecithin cholesterol acyltransferase)
- Lep (leptin)
- Lepr (leptin receptor)
- Mafb (MAF bZIP transcription factor B)
- Magi2 (membrane associated guanylate kinase, WW and PDZ domain containing 2)
- Mpv17 (MpV17 mitochondrial inner membrane protein)
- Myo1e (myosin IE)
- Nos3 (nitric oxide synthase 3, endothelial cell)
- Nphs1 (nephrosis 1, nephrin)
- Nphs2 (nephrosis 2, podocin)
- Os (oligosyndactylism)
- Pdgfb (platelet derived growth factor subunit B)
- Pik3c2a (phosphatidylinositol-4-phosphate 3-kinase catalytic subunit type 2 alpha)
- Sctr (secretin receptor)
- Syk (spleen tyrosine kinase)
- Tlr7 (toll-like receptor 7)
- Vegfa (vascular endothelial growth factor A)
- Was (Wiskott-Aldrich syndrome)
- Wt1 (WT1 transcription factor)
